# TBC1D7

Organism: Homo sapiens
Source: Harmonizome dataset NURSA Protein-Protein Interactions
Set type: interacting protein
Association: protein-protein associations by co-occurrence of proteins in complexes recovered using IP-MS
Measurement: protein complex by immuno-precipitation followed by mass spectrometry

TBC1 domain family, member 7. This gene encodes a member of the TBC-domain containing protein family. The encoded protein functions as a subunit of the tuberous sclerosis TSC1-TSC2 complex which plays a role in the regulation of cellular growth and differentiation. Mutations in this gene have been associated with autosomal recessive megalencephaly. Alternative splicing results in multiple transcript variants. [provided by RefSeq, Dec 2013] (NCBI Entrez Gene Database, 51256)

Genes (2):
- TSC2 (TSC complex subunit 2)
- TSC1 (TSC complex subunit 1)

Link: http://www.ncbi.nlm.nih.gov/gene/51256
